mmu-miR-1258-5p
Mus musculus, DIANA-TarBase v9

Targets supported by HITS-CLIP (7):
Atp6v1b2, Cdc42bpg, Celf1, Chac1, Osm, Rock1, Zfp217
